Cell type: pericarp, fruit
Species: Oryza sativa
Database: Plant Cell Marker DataBase
Plant Ontology: PO:0009084
Tissue: fruit

Markers, experimental evidence (1):
- LOC4324314 (B3 domain-containing protein VP1-like): PMID 33264008
